rno-miR-3068-5p
Rattus norvegicus, miRDB v6.0

Method: targets predicted by MirTarget, scored from 50 to 100; a score above 80 is most likely real

Predicted targets, score 80 to 90 (23):
- Mfap4 (microfibril associated protein 4)
- Has3 (hyaluronan synthase 3)
- Veph1 (ventricular zone expressed PH domain-containing 1)
- Gxylt1 (glucoside xylosyltransferase 1)
- Angel2 (angel homolog 2)
- Fbxo42 (F-box protein 42)
- Sumo1 (small ubiquitin-like modifier 1)
- Slc39a7 (solute carrier family 39 member 7)
- Ahnak (AHNAK nucleoprotein)
- Ap3s1 (adaptor related protein complex 3 subunit sigma 1)
- Ppp1r15b (protein phosphatase 1, regulatory subunit 15B)
- Dstyk (dual serine/threonine and tyrosine protein kinase)
- Tmem200a (transmembrane protein 200A)
- Ugt2b15 (UDP glucuronosyltransferase family 2 member B15)
- Dgkb (diacylglycerol kinase, beta)
- Ccdc91 (coiled-coil domain containing 91)
- Ankrd49 (ankyrin repeat domain 49)
- Rtn4 (reticulon 4)
- Pear1 (platelet endothelial aggregation receptor 1)
- Ahctf1 (AT hook containing transcription factor 1)
- Zfp143 (zinc finger protein 143)
- Prdm1 (PR/SET domain 1)
- Qng1 (Q-nucleotide N-glycosylase 1)

Predicted targets, score 90 to 100 (13):
- Ttc17 (tetratricopeptide repeat domain 17)
- Cux2 (cut-like homeobox 2)
- Cnot6l (CCR4-NOT transcription complex, subunit 6-like)
- Nid2 (nidogen 2)
- Tbx6 (T-box transcription factor 6)
- Dact2 (dishevelled-binding antagonist of beta-catenin 2)
- Kifbp (kinesin family binding protein)
- Pcmtd2 (protein-L-isoaspartate (D-aspartate) O-methyltransferase domain containing 2)
- Nkiras2 (NFKB inhibitor interacting Ras-like 2)
- Igf2bp2 (insulin-like growth factor 2 mRNA binding protein 2)
- Bpifb9a (BPI fold containing family B, member 9A)
- Garin3 (golgi associated RAB2 interactor family member 3)
- Nasp (nuclear autoantigenic sperm protein)
